# TUBB1

Organism: Homo sapiens
Source: Harmonizome dataset Pathway Commons Protein-Protein Interactions
Set type: interacting protein
Association: protein-protein associations from low-throughput or high-throughput protein-protein interaction data
Measurement: association by data aggregation

tubulin, beta 1 class VI. This gene encodes a member of the beta tubulin protein family. Beta tubulins are one of two core protein families (alpha and beta tubulins) that heterodimerize and assemble to form microtubules. This protein is specifically expressed in platelets and megakaryocytes and may be involved in proplatelet production and platelet release. A mutations in this gene is associated with autosomal dominant macrothrombocytopenia. Two pseudogenes of this gene are found on chromosome Y.[provided by RefSeq, Jul 2010] (NCBI Entrez Gene Database, 81027)

Genes (1497):
AAK1, AAMP, AARS1, AARSD1, ABAT, ABCD1, ABCF1, ABCF2, ABCF3, ACAA1, ACACA, ACAD9, ACADM, ACAT1, ACIN1, ACLY, ACO2, ACOT8, ACOX1, ACTA2, ACTB, ACTBL2, ACTC1, ACTG1, ACTG2,
ACTL6A, ACTN1, ACTN2, ACTN3, ACTN4, ACTR1A, ACTR2, ADK, ADNP, ADRM1, AFG2A, AFG2B, AFG3L2, AGL, AGO1, AGO2, AGO3, AGPAT5, AHCY, AHNAK, AHSA1, AIFM1, AIMP1, ALAD, ALB,
ALDH18A1, ALDH1B1, ALDH1L2, ALDH2, ALDH3A2, ALDH9A1, ALDOA, ALDOC, ALYREF, AMPD1, ANAPC1, ANK2, ANKFY1, ANLN, ANP32A, ANP32B, ANXA1, ANXA2, ANXA4, ANXA7, AP1B1, AP2B1, AP3B1, AP3D1, APBB1IP,
APEH, APEX1, API5, APOBEC3B, AQR, ARAP1, ARCN1, ARF1, ARF4, ARF5, ARFGEF2, ARG1, ARHGAP1, ARHGAP4, ARHGEF1, ARHGEF2, ARHGEF7, ARID1A, ARL2, ARPC4, ASNS, ATAD1, ATAD3A, ATAD3C, ATG16L1,
ATG3, ATG4A, ATG4B, ATG7, ATIC, ATL3, ATM, ATP1A1, ATP1A2, ATP1A3, ATP1A4, ATP2A1, ATP2A2, ATP2A3, ATP2B1, ATP2B2, ATP2B3, ATP2B4, ATP4A, ATP5F1A, ATP5F1B, ATP5F1C, ATP5MG, ATP5PO, ATP6V1A,
ATP6V1B2, ATP6V1G2, ATP6V1H, ATR, ATRX, ATXN10, AURKA, AURKB, AZGP1, BABAM1, BABAM2, BAG4, BAG6, BAZ1A, BCAS2, BCKDHA, BCL2L2-PABPN1, BCL7C, BCLAF1, BEND5, BLM, BRD8, BRIX1, BTAF1, BUB1,
BUB1B, BUB3, BZW1, BZW2, C18orf32, C1QBP, C8orf33, CAD, CALM1, CALML5, CALR, CAMK2D, CAND1, CANX, CAP1, CAPG, CAPN2, CAPNS1, CAPZA1, CAPZB, CARD9, CARM1, CARS1, CAT, CBR3,
CBS, CBX3, CBX5, CCNB1, CCNT1, CCT2, CCT3, CCT4, CCT5, CCT6A, CCT7, CCT8, CDC16, CDC23, CDC27, CDC37, CDC5L, CDC73, CDK1, CDK12, CDK2, CDK3, CDK4, CDK5, CDK9,
CDKN2AIP, CDKN2B, CDSN, CFL1, CHD1L, CHD3, CHD4, CHD7, CHD8, CHEK1, CHERP, CHI3L1, CHTOP, CIRBP, CIZ1, CKAP4, CKAP5, CKB, CLGN, CLIC1, CLINT1, CLIP1, CLP1, CLTC, CLTCL1,
CNDP2, CNN3, CNOT1, CNOT10, CNOT11, CNOT3, COA6, COLGALT1, COPA, COPB1, COPB2, COPE, COPG1, COPG2, COPS3, COPS5, COPS6, CORO1C, CORO7, COXFA4, CPAP, CPNE3, CPSF1, CPSF2, CPSF3,
CPSF4, CPSF6, CPSF7, CPT1A, CRKL, CS, CSDE1, CSE1L, CSK, CSNK2A1, CSNK2A2, CSTA, CSTB, CSTF3, CTNNA1, CTPS1, CTPS2, CTSA, CTSD, CTTN, CUL1, CUL2, CUL3, CUL4A, CUL4B,
CUL5, CUL9, CYFIP1, CYFIP2, CYP2C8, CYP4Z2P, CYRIA, CYRIB, DAGLB, DAP3, DARS1, DAZAP1, DCD, DCPH1, DCTN1, DCTN2, DDB1, DDOST, DDX1, DDX17, DDX19A, DDX19B, DDX20, DDX21, DDX23,
DDX24, DDX27, DDX39A, DDX39B, DDX3X, DDX41, DDX42, DDX46, DDX5, DENND3, DEPDC7, DGAT2L7P, DHCR24, DHCR7, DHX15, DHX29, DHX30, DHX36, DHX57, DHX8, DHX9, DIAPH1, DIAPH2, DIAPH3, DIDO1,
DKC1, DLAT, DLD, DLST, DMAP1, DNAAF4, DNAJA1, DNAJA2, DNAJB1, DNAJC10, DNAJC13, DNAJC7, DNAJC9, DNM1, DNM1L, DNM2, DNM3, DOCK1, DOCK2, DOCK7, DOCK8, DOK1, DOK7, DPF2, DPYSL2,
DRG1, DSC2, DSG1, DSG4, DSP, DTD1, DUT, DYNC1H1, DYNC1I1, DYNC1I2, DYNC1LI1, DYNC1LI2, EBNA1BP2, ECH1, ECPAS, EEF1A1, EEF1A2, EEF1B2, EEF1D, EEF1G, EEF2, EEFSEC, EFTUD2, EHD1, EHD4,
EIF2AK2, EIF2S1, EIF2S2, EIF2S3, EIF3B, EIF3D, EIF3E, EIF3F, EIF3G, EIF3H, EIF3I, EIF3L, EIF4A1, EIF4A2, EIF4A3, EIF4G1, EIF4G2, EIF4G3, EIF5A, EIF5A2, EIF5B, EIF6, ELAVL1, ELMO2, ENAH,
ENO1, ENO2, EPDR1, EPPK1, EPRS1, EPS8L2, ERGIC3, ERH, ERLIN1, ERLIN2, ESR1, ESYT1, ESYT2, ETF1, ETFA, ETV6, EWSR1, EXOC1, EXOC2, EXOC3, EXOC4, EXOC5, EXOC7, EXOSC1, EXOSC10,
EXOSC2, EXOSC3, EXOSC4, EXOSC6, EXOSC9, EZR, F7, F8, FAF2, FAM91A1, FANCI, FAR1, FASN, FAU, FBL, FBXO25, FDFT1, FEN1, FERMT1, FERMT2, FHOD1, FIP1L1, FIS1, FKBP1A, FKBP8,
FLCN, FLG, FLG2, FLNA, FLNB, FLNC, FNIP1, FOXK1, FOXK2, FTO, FTSJ3, FUBP1, FUS, FYCO1, FYTTD1, G3BP1, G3BP2, G6PD, GABARAP, GABARAPL1, GABARAPL2, GALK1, GANAB, GAPDH, GAPDHS,
GAR1, GARS1, GART, GATAD2A, GATAD2B, GCN1, GEMIN4, GFAP, GFPT1, GFPT2, GGH, GLA, GLO1, GM2A, GMDS, GMPPA, GMPS, GNA12, GNA13, GNA14, GNAI2, GNAI3, GNAL, GNAO1, GNAS,
GNAT3, GNL3, GOT1, GPC4, GPC6, GPI, GRB2, GRK2, GRK3, GRSF1, GRWD1, GSDME, GSN, GSPT1, GSTP1, GTF2I, GTF3C1, GTF3C2, GTF3C3, GTF3C4, GTPBP4, GUCY2F, GULP1, GYG1, GYS1,
H1-0, H1-10, H1-2, H2AC4, H2AC7, H2AZ2, H2BC13, H2BC21, H2BC7, H3-4, H4C6, HACD3, HADHA, HADHB, HARS1, HAT1, HBS1L, HDAC1, HDAC2, HDHD5, HDLBP, HEATR3, HEBP2, HELLS, HERC2,
HIP1R, HIRA, HLA-B, HLTF, HNRNPA0, HNRNPA1, HNRNPA2B1, HNRNPA3, HNRNPAB, HNRNPC, HNRNPCL1, HNRNPD, HNRNPDL, HNRNPF, HNRNPH1, HNRNPH2, HNRNPH3, HNRNPK, HNRNPL, HNRNPM, HNRNPR, HNRNPU, HNRNPUL1, HNRNPUL2, HP1BP3,
HPRT1, HSD17B10, HSD17B4, HSDL2, HSP90AA1, HSP90AA2P, HSP90AA4P, HSP90AB1, HSP90AB2P, HSP90AB4P, HSP90B1, HSPA12A, HSPA1B, HSPA1L, HSPA2, HSPA4, HSPA4L, HSPA5, HSPA6, HSPA7, HSPA8, HSPA9, HSPB1, HSPD1, HSPE1,
HSPH1, HTATSF1, HTR7, HTT, HUWE1, HYOU1, IARS1, IDH1, IDH2, IGF2BP1, IGF2BP2, IGF2BP3, IGHG2, IGHM, IGKV1-5, IK, IKBIP, IKBKB, IKBKG, ILF2, ILF3, ILK, ILKAP, IMMT, IMPDH2,
INPP4B, INTS1, INTS12, INTS13, INTS3, IPO5, IPO7, IPO8, IPO9, IQCB1, IQGAP1, IQGAP2, IQSEC1, IRGQ, IRS4, ITGB2, JUP, KARS1, KBTBD6, KCNH2, KCTD12, KDM1A, KEAP1, KHDRBS1, KHSRP,
KIF11, KIF21A, KIF27, KIF2C, KIF4A, KIF5A, KIF5B, KIF5C, KIFBP, KLC1, KLHL12, KMT2D, KMT5C, KPNA1, KPNA2, KPNB1, KRT1, KRT10, KRT13, KRT14, KRT16, KRT17, KRT18, KRT19, KRT2,
KRT24, KRT27, KRT3, KRT31, KRT33B, KRT35, KRT4, KRT5, KRT6A, KRT6B, KRT6C, KRT71, KRT75, KRT76, KRT77, KRT78, KRT8, KRT80, KRT82, KRT85, KRT9, KTI12, KTN1, KYAT3, KYNU,
LANCL1, LARP1, LARS1, LCP1, LDHA, LDLRAP1, LETM2, LGALS3BP, LGALS7B, LGMN, LIMS1, LIN7A, LLGL1, LMAN2, LMNA, LPCAT1, LPCAT2, LRPPRC, LRRC15, LRRC40, LRRC47, LRRC8C, LRRK2, LRWD1, LSM2,
LTV1, LUC7L2, LYAR, M6PR, MAD1L1, MAGED2, MAP1A, MAP1B, MAP1LC3A, MAP1LC3B, MAP1S, MAP2K2, MAP2K3, MAP2K7, MAP4, MAP7D1, MAPK1, MARK2, MARS1, MAT2A, MATR3, MBD3, MCCC2, MCM2, MCM3,
MCM4, MCM5, MCM6, MCM7, MDH2, MDM2, MDN1, MED14, MED4, METTL13, MFAP4, MIER1, MIF, MLF1, MLF2, MLH1, MLKL, MMP2, MOGS, MORF4L1, MORF4L2, MOV10, MPP2, MRE11, MRPS11,
MRPS14, MRPS22, MSH2, MSH6, MTA2, MTAP, MTHFD1, MTHFD1L, MTPN, MTREX, MVP, MYBBP1A, MYCBP2, MYH10, MYH14, MYH9, MYL6, MYLK2, MYO15B, MYO1B, MYO1E, MYO1F, MYSM1, NACA, NACC1,
NAP1L1, NAP1L4, NBN, NBR1, NCAPD2, NCAPG, NCAPH, NCBP1, NCKAP1L, NCOA5, NCOA7, NCOR1, NCOR2, NCSTN, NDC80, NDUFS1, NEDD4, NEK1, NEK9, NELFB, NELFCD, NFIC, NFKB1, NHERF1, NIBAN1,
NIBAN2, NIF3L1, NIP7, NIPBL, NIPSNAP1, NIPSNAP2, NKRF, NME1, NME2, NOC3L, NOLC1, NOM1, NOMO1, NONO, NOP2, NOP56, NPEPPS, NPM1, NR2C2, NR2F2, NR2F6, NRDC, NSDHL, NSF, NSMAF,
NSUN5, NUCLEOLIN, NUDC, NUDT1, NUDT16L1, NUDT21, NUF2, NUMA1, NUP153, NUP155, NUP210, NUP214, NUP37, NUP88, NXF1, OAT, OFD1, OGDH, OGDHL, OLA1, OPA1, OPLAH, OPTN, ORC2, ORC3,
OTUB1, OTULINL, OXSR1, P4HB, PABPC1, PABPC3, PABPC4, PABPN1, PACS1, PAICS, PAIP2, PAK1, PAK4, PARP1, PARP4, PARVA, PARVB, PAXIP1, PBRM1, PCBD1, PCBP1, PCBP2, PCF11, PCK2, PCMT1,
PCNA, PDCD6, PDCD6IP, PDHA1, PDHB, PDIA3, PDIA4, PDIA6, PDLIM7, PDXK, PEBP1, PEF1, PELP1, PFKL, PFKM, PFKP, PFN1, PFN2, PGAM2, PGK1, PGM2, PHB1, PHB2, PHGDH, PICALM,
PIK3R4, PIP, PKLR, PKM, PKN2, PKP1, PKP3, PLAA, PLCB3, PLEC, PLIN3, PLK1, PLOD1, PLOD3, PLRG1, PLS1, PLS3, PNN, POF1B, POFUT2, POGZ, POLD1, POLE, POLR1A, POLR1C,
POLR2A, POLR2E, PPA1, PPA2, PPIA, PPP1CA, PPP1CB, PPP1CC, PPP2CA, PPP2CB, PPP2R1A, PPP2R1B, PPP2R2A, PPP2R2B, PPP2R2D, PPP3CB, PPT1, PRDX1, PRDX2, PRDX3, PRDX4, PRDX6, PRH2, PRKAA1, PRKACA,
PRKACB, PRKAG1, PRKAR2A, PRKCD, PRKCI, PRKCZ, PRKDC, PRKN, PRMT1, PRMT5, PRPF19, PRPF38B, PRPF39, PRPF40A, PRPF6, PRPF8, PRPH, PRR4, PRRC2C, PRXL2A, PSMA1, PSMA2, PSMA3, PSMA4, PSMA5,
PSMA6, PSMA7, PSMB1, PSMB2, PSMB3, PSMB4, PSMB5, PSMB6, PSMB7, PSMC1, PSMC2, PSMC3, PSMC4, PSMC5, PSMC6, PSMD1, PSMD11, PSMD12, PSMD13, PSMD14, PSMD2, PSMD3, PSMD4, PSMD6, PSMD7,
PSMD8, PSME3, PSME4, PSPC1, PTBP1, PTK2B, PUF60, PUM2, PURA, PUS1, PWP1, PYGB, PYGL, QARS, QPCT, RAB10, RAB11FIP5, RAB15, RAB1A, RAB33B, RAB39A, RAB3GAP2, RAB7A, RAB8A, RACGAP1,
RACK1, RAD18, RAD21, RAD50, RAE1, RALY, RAN, RANBP2, RANBP6, RANGAP1, RAP2C, RARS1, RASSF1, RASSF5, RBBP4, RBBP5, RBBP6, RBBP7, RBM10, RBM12B, RBM14, RBM15, RBM15B, RBM17, RBM22,
RBM28, RBM3, RBM34, RBM39, RBM4, RBM45, RBM4B, RBMX, RBMXL2, RCBTB1, RCC2, RCN2, RCOR1, RDX, RFC1, RFC2, RFC3, RFC4, RFC5, RIF1, RING1, RIOK1, RNF2, RNH1, RNMT,
RNPEP, RNPS1, RO60, ROCK2, RPF2, RPL10, RPL10A, RPL10L, RPL11, RPL12, RPL13, RPL13A, RPL14, RPL15, RPL18, RPL18A, RPL19, RPL21, RPL22, RPL23, RPL23A, RPL24, RPL26L1, RPL27, RPL27A,
RPL28, RPL3, RPL30, RPL31, RPL34, RPL35A, RPL36, RPL37A, RPL38, RPL4, RPL5, RPL6, RPL7, RPL7A, RPL7L1, RPL8, RPLP0, RPLP1, RPLP2, RPN1, RPS10, RPS11, RPS13, RPS14, RPS15A,
RPS16, RPS17, RPS18, RPS19, RPS2, RPS20, RPS23, RPS24, RPS25, RPS3, RPS3A, RPS4X, RPS4Y1, RPS5, RPS6, RPS6KA1, RPS6KA2, RPS6KA3, RPS6KA4, RPS6KB2, RPS7, RPS8, RPS9, RPTN, RRM1,
RRP1, RRS1, RSL1D1, RTCB, RTRAF, RUVBL1, RUVBL2, S100A11, S100A16, S100A2, S100A8, S100A9, SAFB, SAFB2, SAMHD1, SARS1, SART1, SART3, SCAMP3, SCCPDH, SCFD2, SCYL1, SCYL2, SDHA, SDHB,
SEC22B, SEC23A, SEC23B, SEC24A, SEC24B, SEC24C, SEC31B, SEC61A1, SEC63, SEH1L, SEPTIN7, SEPTIN9, SERBP1, SERPINB13, SERPINB2, SERPINB3, SERPINB4, SERPINB8, SERPINH1, SET, SETX, SF3A1, SF3A3, SF3B1, SF3B2,
SF3B3, SF3B4, SFN, SFPQ, SFXN3, SH3BP1, SHMT1, SHMT2, SHOC2, SHROOM3, SIN3A, SLC16A1, SLC1A5, SLC25A12, SLC25A13, SLC25A24, SLC25A3, SLC25A5, SLC25A6, SLC3A2, SLC6A3, SLC7A5, SLK, SMARCA2, SMARCA4,
SMARCA5, SMARCAD1, SMARCB1, SMARCC1, SMARCC2, SMARCD1, SMARCE1, SMC1A, SMC2, SMC3, SMC4, SMCHD1, SMN2, SNCA, SND1, SNRNP200, SNRNP27, SNRNP40, SNRNP70, SNRPA, SNRPB, SNRPB2, SNRPC, SNRPD1, SNRPD2,
SNRPD3, SNRPE, SNRPF, SNRPG, SNUPN, SNW1, SPG7, SPTAN1, SPTBN1, SQOR, SQSTM1, SRP14, SRP19, SRP54, SRP68, SRP72, SRP9, SRPRA, SRPX, SRRM1, SRRM2, SRRT, SRSF1, SRSF10, SRSF11,
SRSF2, SRSF3, SRSF4, SRSF5, SRSF6, SRSF7, SRSF9, SSB, SSBP1, SSR4, STAG1, STAT3, STBD1, STIP1, STK3, STK4, STMN1, STMN4, STRAP, STRBP, STXBP2, SUGT1, SUMO1, SUN2, SUPT16H,
SUPV3L1, SURF4, SYMPK, SYNCRIP, SYNE1, TAF12, TAF15, TAF9, TAGLN2, TAOK1, TARDBP, TARS1, TBC1D15, TBC1D2B, TBL1XR1, TCP1, TECR, TEFM, TENM3, TEX10, TF, TFG, TGM1, TGM3, THOC1,
THOC2, THOC6, THRAP3, TIA1, TIAL1, TIMM44, TIMM50, TKT, TLN1, TMC1, TMED10, TMEM160, TMPO, TMX1, TNKS, TNPO1, TNPO2, TNRC6B, TOP1, TOX4, TPI1, TPM1, TPP1, TPR, TRA2A,
TRAP1, TRIM21, TRIM25, TRIM28, TRIM41, TRIM45, TRIP12, TRIP13, TRUB1, TSG101, TSLIG3A, TSR1, TSR2, TTBK2, TTK, TTN, TUBA1A, TUBA1B, TUBA1C, TUBA3C, TUBA3E, TUBA4A, TUBA8, TUBAL3, TUBB,
TUBB2A, TUBB3, TUBB4A, TUBB4B, TUBB6, TUBB8, TUBG1, TUBGCP2, TUBGCP3, TUFM, TUT4, TWF1, TXN, U2AF1, U2AF2, U2SURP, UBA1, UBA5, UBA52, UBA7, UBC, UBE2L3, UBE2M, UBE2N, UBE2Q1,
UBE3C, UBL4A, UCHL5, UGDH, UNC45A, UNC80, UPF1, UPF2, UQCRC2, USP15, USP39, USP48, VARS1, VASP, VCL, VCP, VDAC2, VIM, VPS33B, VPS35, VPS45, VRK1, VSIG8, VTN, WAPL,
WASHC5, WBP2, WBP4, WDFY3, WDR1, WDR11, WDR18, WDR33, WDR45B, WDR48, WDR5, WDR62, WDR77, WIZ, XPNPEP3, XPO1, XPO4, XPO5, XPO6, XPO7, XPOT, XRCC4, XRCC5, XRCC6, XRN2,
YAE1, YBX1, YBX3, YLPM1, YTHDC2, YTHDF2, YWHAB, YWHAE, YWHAQ, YWHAZ, YY1, ZC3H4, ZC3HAV1L, ZCCHC8, ZMPSTE24, ZMYM2, ZNF207, ZNF326, ZNF510, ZNF638, ZNFX1, ZWILCH

Link: http://www.ncbi.nlm.nih.gov/gene/81027
